# mitochondrial ribosome binding (GO:0097177)

Organism: Mus musculus
Source: miEAA, GO Annotations indirect mature

microRNAs (4):
- mmu-miR-15a-5p
- mmu-miR-375-3p
- mmu-miR-758-3p
- mmu-miR-124-3p
